spirapril pharmacokinetics pathway
Homo sapiens, Rat Genome Database Pathway Ontology annotations

The pathway of processing - absorption, distribution, metabolism or elimination - of spirapril, an ACE inhibitor. Genetic variations can result in changes in the availability of the drug.

Identifier: PW:0001826
Parent terms: is a ACE inhibitor pharmacokinetics pathway; is a spirapril drug pathway
Evidence codes: EXP inferred from experiment

Genes annotated directly (1):
- ACE (angiotensin I converting enzyme): EXP from SMPDB
